Organism: Aspergillus nidulans FGSC A4
Source: Gene Ontology annotations
Aspect: molecular function
Evidence codes: IBA biological aspect of ancestor; IEA electronic annotation

Genes annotated directly (1):
- ANIA_00247 (ribosome biosynthesis protein KRE33): enables, IBA; IEA

GO term: 18S rRNA cytidine N-acetyltransferase activity
Catalysis of the reaction: a cytidine in 18S rRNA + acetyl-CoA + ATP + H2O = an N(4)-acetylcytidine in 18S rRNA + ADP + phosphate + CoA + H+.
Identifier: GO:1990883
Parent terms: is a N-acetyltransferase activity; is a catalytic activity, acting on a rRNA
